# mitochondrial magnesium ion transmembrane transport

Organism: Schizosaccharomyces pombe
Source: Gene Ontology annotations
Aspect: biological process
Evidence codes: IBA biological aspect of ancestor; IEA electronic annotation; ISS sequence or structural similarity

The process in which a magnesium ion (Mg2+) is transported across a mitochondrial membrane, into or out of the mitochondrion.

Genes annotated directly (1):
- mrs2 (magnesium ion transporter Mrs2): involved in, ISS; IBA; IEA

Further genes annotated to more specific terms (1):
- mme1 (ATP-Mg/Pi carrier protein)

Identifier: GO:0045016
Parent terms: is a magnesium ion transmembrane transport
Child terms with annotated genes: magnesium ion export from mitochondrion (1)
